# tbk1

Organism: Homo sapiens
Source: Harmonizome dataset GeneRIF Biological Term Annotations
Set type: biological term
Association: gene-biological term associations from literature-supported statements describing functions of genes
Measurement: association by literature curation

TANK-binding kinase 1. The NF-kappa-B (NFKB) complex of proteins is inhibited by I-kappa-B (IKB) proteins, which inactivate NFKB by trapping it in the cytoplasm. Phosphorylation of serine residues on the IKB proteins by IKB kinases marks them for destruction via the ubiquitination pathway, thereby allowing activation and nuclear translocation of the NFKB complex. The protein encoded by this gene is similar to IKB kinases and can mediate NFKB activation in response to certain growth factors. [provided by RefSeq, Oct 2010] (NCBI Entrez Gene Database, 29110)

Genes (39):
HSP90AA1, DTX4, CHUK, OPTN, IFNB1, TANK, CALCOCO2, DDX3X, IRF7, TBK1, IKBKG, IKBKB, KRAS, IL1A, MAVS, MTOR, CXCL8, ZEB1, RELA, IFN1@, PPM1B, TAF9, TICAM1, TBKBP1, TREX1,
TAB3, NR2C2, RIOK3, ESR1, RIGI, STING1, IKBKE, USP2, GSK3B, TRIM11, NLRP4, IRF3, TLR3, IL23A
